Organism: Mus musculus
Source: miEAA, miRBase Seed family mature

microRNAs (2):
- mmu-miR-7663-5p
- mmu-miR-7680-3p

microRNA set: CUGCUUG
